# X-linked microcephaly-growth retardation-prognathism-cryptorchidism syndrome ORPHA:435938

Organism: Homo sapiens
Source: Enrichr library Orphanet Augmented 2021
Set type: genes associated with a disease
Resource: http://www.orphadata.org/

Genes (101):
- APRT (adenine phosphoribosyltransferase)
- ATP5MC2 (ATP synthase membrane subunit c locus 2)
- BTF3 (basic transcription factor 3)
- EEF1A1 (eukaryotic translation elongation factor 1 alpha 1)
- EEF1B2 (eukaryotic translation elongation factor 1 beta 2)
- EEF1D (eukaryotic translation elongation factor 1 delta)
- EEF1G (eukaryotic translation elongation factor 1 gamma)
- EIF3D (eukaryotic translation initiation factor 3 subunit D)
- EIF3F (eukaryotic translation initiation factor 3 subunit F)
- EIF3G (eukaryotic translation initiation factor 3 subunit G)
- EIF3H (eukaryotic translation initiation factor 3 subunit H)
- EIF3K (eukaryotic translation initiation factor 3 subunit K)
- EIF3L (eukaryotic translation initiation factor 3 subunit L)
- FAU (FAU ubiquitin like and ribosomal protein S30 fusion)
- FBL (fibrillarin rRNA 2'-O-methyltransferase)
- HIGD2A (HIG1 hypoxia inducible domain family member 2A)
- HSD17B10 (hydroxysteroid 17-beta dehydrogenase 10)
- NACA (nascent polypeptide associated complex subunit alpha)
- NOP53 (NOP53 ribosome biogenesis factor)
- PPP1CA (protein phosphatase 1 catalytic subunit alpha)
- PSMB4 (proteasome 20S subunit beta 4)
- QARS
- RACK1 (receptor for activated C kinase 1)
- RFXANK (regulatory factor X associated ankyrin containing protein)
- RPL10 (ribosomal protein L10)
- RPL10A (ribosomal protein L10a)
- RPL11 (ribosomal protein L11)
- RPL12 (ribosomal protein L12)
- RPL13 (ribosomal protein L13)
- RPL13A (ribosomal protein L13a)
- RPL14 (ribosomal protein L14)
- RPL15 (ribosomal protein L15)
- RPL17 (ribosomal protein L17)
- RPL18 (ribosomal protein L18)
- RPL18A (ribosomal protein L18a)
- RPL19 (ribosomal protein L19)
- RPL21 (ribosomal protein L21)
- RPL23 (ribosomal protein L23)
- RPL23A (ribosomal protein L23a)
- RPL24 (ribosomal protein L24)
- RPL27 (ribosomal protein L27)
- RPL27A (ribosomal protein L27a)
- RPL28 (ribosomal protein L28)
- RPL29 (ribosomal protein L29)
- RPL3 (ribosomal protein L3)
- RPL30 (ribosomal protein L30)
- RPL31 (ribosomal protein L31)
- RPL32 (ribosomal protein L32)
- RPL35 (ribosomal protein L35)
- RPL35A (ribosomal protein L35a)
- RPL36 (ribosomal protein L36)
- RPL36A (ribosomal protein L36a)
- RPL37 (ribosomal protein L37)
- RPL37A (ribosomal protein L37a)
- RPL39 (ribosomal protein L39)
- RPL4 (ribosomal protein L4)
- RPL41 (ribosomal protein L41)
- RPL6 (ribosomal protein L6)
- RPL7 (ribosomal protein L7)
- RPL7A (ribosomal protein L7a)
- RPL8 (ribosomal protein L8)
- RPLP0 (ribosomal protein lateral stalk subunit P0)
- RPLP1 (ribosomal protein lateral stalk subunit P1)
- RPLP2 (ribosomal protein lateral stalk subunit P2)
- RPS10 (ribosomal protein S10)
- RPS11 (ribosomal protein S11)
- RPS12 (ribosomal protein S12)
- RPS13 (ribosomal protein S13)
- RPS14 (ribosomal protein S14)
- RPS15 (ribosomal protein S15)
- RPS15A (ribosomal protein S15a)
- RPS16 (ribosomal protein S16)
- RPS17 (ribosomal protein S17)
- RPS18 (ribosomal protein S18)
- RPS19 (ribosomal protein S19)
- RPS2 (ribosomal protein S2)
- RPS20 (ribosomal protein S20)
- RPS21 (ribosomal protein S21)
- RPS23 (ribosomal protein S23)
- RPS25 (ribosomal protein S25)
- RPS27 (ribosomal protein S27)
- RPS27A (ribosomal protein S27a)
- RPS28 (ribosomal protein S28)
- RPS29 (ribosomal protein S29)
- RPS3 (ribosomal protein S3)
- RPS3A (ribosomal protein S3A)
- RPS4X (ribosomal protein S4 X-linked)
- RPS5 (ribosomal protein S5)
- RPS6 (ribosomal protein S6)
- RPS8 (ribosomal protein S8)
- RPS9 (ribosomal protein S9)
- RPSA (ribosomal protein SA)
- SLC25A6 (solute carrier family 25 member 6)
- SNHG32 (small nucleolar RNA host gene 32)
- SNRPB (small nuclear ribonucleoprotein polypeptides B and B1)
- SNRPD2 (small nuclear ribonucleoprotein D2 polypeptide)
- SSR2 (signal sequence receptor subunit 2)
- SSR4 (signal sequence receptor subunit 4)
- UBA52 (ubiquitin A-52 residue ribosomal protein fusion product 1)
- UXT (ubiquitously expressed prefoldin like chaperone)
- ZNF581 (zinc finger protein 581)
